Erythroblasts
Homo sapiens, miEAA, miRWalk Organs mature

microRNAs (2):
- hsa-miR-223-3p
- hsa-miR-25-3p
